Set: hsa-miR-590-5p
Species: Homo sapiens
Database: Harmonizome dataset TargetScan Predicted Nonconserved microRNA Targets
Link: http://www.targetscan.org/cgi-bin/targetscan/vert_70/targetscan.cgi?mirg=hsa-miR-590-5p
Set type: microRNA
Association: target gene-microRNA associations predicted using nonconserved miRNA seed sequences
Measurement: association by computational motif search

Genes (210):
ALDH1A1, ABHD12B, NEGR1, CLDN8, RTKN2, SMC1B, MALT1, RSAD2, UBE2D1, KCNJ10, RAB6D, PGM1, ANGPTL5, G2E3, CEP97, LUM, EPM2A, C7, PLAA, CFAP300, SYT15, NKIRAS1, HSD17B4, KHDC1, ARHGEF7,
TMPRSS11BNL, CALCB, KHDC1L, NIPAL2, NRL, NCAPG, ATXN10, MCMDC2, ZNF839, ANKS1B, PPP1R3A, LZTFL1, SPDYA, CCDC121, RNF32, TYW3, FRMD3, REPS1, CNBP, BBS12, ARFRP1, SPEF2, AFG2B, GLDN, PGRMC2,
LTV1, OLFM3, PLEKHG7, B3GAT2, POLR3B, PTPRG, CENPQ, MAST4, IRAK1BP1, ZNF680, LAMA4, PPP1R3D, SGK3, C8orf44-SGK3, C4orf33, VSNL1, CLTRN, WWTR1, ARL1, ZGRF1, FAM156B, FAM156A, CLIP4, GK5, RCCD1,
RPL36A, SP100, RCOR3, CLIC2, TSNAX, SEPTIN10, ZNF326, LRRC66, ZNF461, MSTN, PDAP1, ZNF200, CDK2AP1, FAM133A, RETSAT, MEDAG, MED28, CCDC142, TSPO, NIN, CENPP, NCAPD3, SMURF2, SLC16A10, TPRG1L,
TMEM39A, LRRIQ3, FAM177B, ANXA1, FANCI, GP9, HS3ST4, ZNHIT6, NEK11, ZNF576, NPPB, ING3, DMRTC1, PDLIM5, TEX12, DMRTC1B, SALL3, BNIP2, RAD51AP1, ZNF20, USP53, HNMT, LPA, GTPBP10, LYRM7,
ATP2B4, SACM1L, SMCO3, MAP10, FZD6, CD1A, ELOVL7, SLC35F5, PFN2, SLC5A7, ZNF10, MOK, SOS2, RNF103, VWA8, IL1B, DLG1, RBM15B, FDX1, H2BC18, DDX55, ZNF483, TNFRSF10B, ABCD3, THAP5,
LGR6, NLRC5, RAD21, RP2, SLC22A15, MTRF1, TGM4, NR2C1, PM20D2, ZXDA, RASSF8, MAGEH1, CTR9, GAPT, KCTD18, MATR3, ZBTB21, NEK7, EGLN1, PRKAA2, SERPINB5, CFAP418, CCDC85A, PRTFDC1, ACKR4,
CASP8, FOXO1, MARCHF6, CFL2, RANBP3L, CD47, BDH2, ZNF100, NCOA2, SLC2A4RG, RNF6, AKAP12, N4BP2L1, SIRAL1, SLC2A1, PLA2R1, CNOT8, CALD1, MYO5B, GCNT2, KDM1B, KDM5B, RPAP3, XCL1, MED21,
GABRG2, SLC31A1, RNASE4, ZNF592, SAMD9, LANCL3, ZNF708, FANCM, LEPR, BTBD3
